# progressive osseous heteroplasia

Organism: Xenopus tropicalis
Source: Alliance of Genome Resources disease annotations
Evidence codes: IEA electronic annotation

A syndrome characterized by infantile onset of dermal ossification followed by progressive bone formation in skeletal muscle and deep fascia that has material basis in heterozygous loss of function mutation in the Gs-alpha isoform of the GNAS gene on chromosome 20q13.32.

Associated genes (4):
- bglap (bone gamma-carboxyglutamate protein): marker via orthology, IEA based on BGLAP (Hsa)
- bmp4 (bone morphogenetic protein 4): marker via orthology, IEA based on BMP4 (Hsa)
- ctnnb1 (catenin beta 1): marker via orthology, IEA based on CTNNB1 (Hsa)
- sparc (secreted protein, acidic, cysteine-rich (osteonectin)): marker via orthology, IEA based on SPARC (Hsa)

Identifier: DOID:0111535
Synonyms: cutaneous ossification; ectopic ossification familial type; familial ectopic ossification; osteodermia; osteoma cutis; osteosis cutis
Parent terms: is a autosomal dominant disease; is a syndrome; is a Metabolic Bone Diseases; is a Heterotopic Ossification; is a Genetic Skin Diseases
